ASTROCYTE
Homo sapiens, Enrichr library ARCHS4 Tissues

Set type: genes most highly and specifically expressed in a cell line or tissue across uniformly processed public RNA-seq samples
Resource: http://amp.pharm.mssm.edu/archs4

Genes (2315):
MET, SH3PXD2B, SRC, ACHE, EPDR1, CA3, SPATA22, BBOF1, KCNT2, PVR, VCL, NPAS1, SLC39A7, FZD6, CAND2, SEMA4G, LAMC1, ANXA2P1, BMS1P8, KRABD3, SP9, NUAK1, BNC1, PERP, LRIG1,
TENM2, SNX19P2, BEND6, FAM43A, CCDC184, GPR37, ANKRD13B, TNFSF18, SNX18P9, COL25A1, MPP2, RNF112, DRD2, FSCN1, DACT1, PRTFDC1, PRR7, ARL4D, FEZ1, LNP1, KCTD17, KRT3, DPF3, MAPK11, CSMD2,
UCN2, BMS1P10, CSF1, PCDHB15, EHD2, ARTN, PCDHB2, ZNF491, AFAP1, TEAD2, ADAMTS18, DCLK1, UNC5C, UST, MPRIPP1, SLC22A14, CENPVL1, SUGCT, INAFM1, DEPDC1, PRKD1, SLC35B2, HS3ST4, HMSD, COLGALT2,
CNTNAP3, PALM2AKAP2, LMOD1, WDR86, GLIS1, MAP3K6, FBN2, KRABD1, DIXDC1, RPRM, CRABP2, IGFBP4, COL9A3, ASAH2, ST6GALNAC5, RCAN1, ENO4, TBX3, PIRT, RIBC1, KCTD15, APLP1, BIVM-ERCC5, ANOS1, DIO3,
OLFM5P, TMEM171, SEMA3E, PPM1J, LSM12P1, ZSWIM3, PARS2, ME1, ZNF300P1, CORO2B, EFNB2, AOX1, HOXB3, MEX3A, FKBP10, NSMF, FKBP9, HEPH, TNFRSF21, MEGF6, PLA2G3, DIRAS1, MARCHF10, ABCA4, SH3RF1,
CLXN, DIO2, TAOK2, CA12, RFX8, ZKSCAN8P1, CUEDC1, SH3D19, INHBA, CYSRT1, SLC16A8, NAGLU, PLEKHN1, ODAD4, CIMAP3, SDC3, CYP4F25P, GALNT10, APBB2, OXTR, SLC7A5, DUX4L50, TNFRSF6B, RCOR2, ABCA12,
SERPINA9, IGSF9B, UBE2NL, PTX3, PCDHGC5, GLUD2, RPL23AP49, PMEPA1, POGLUT2, ANO8, AHNAK2, TSLP, DNASE1L1, ALG1L6P, MTCL3, VSIG10L, OSMR, MYLKP1, VEGFC, ACKR3, RBM24, ALDH4A1, ULBP3, MMP13, SHC3,
ISOC2, ABHD8, CACNG5, CTXN1, MMP23B, SNX33, TRIM67, LEMD2, SEMA7A, MCTS2, ZSCAN23, FBXO32, BEND3P3, USP32P3, CDR2L, TSNAXIP1, TSPAN11, REEP2, PSD3, B4GALNT4, ZDHHC8, HGFAC, FSBP, SP8, CPE,
ZNF316, GCK, KIRREL1, CTU1, RAB23, RAB40A, C1QTNF5, KCNMA1, CDC42EP1, TSKU, DPYSL4, DRD1, EFEMP1, ENO1P4, COL14A1, GPR153, HPS6, HSD17B14, CERS1, PPFIA2, FAM219A, IRAG1, BBC3, CCND1, ZBTB12,
DTX3, SLC16A14, NTM, DBN1, SALL1, NUS1P2, PLXNB1, FMN2, SEMA3A, AADAT, PCDHB18P, NXPH2, SYNPO, MMP16, GALNT5, DCBLD2, LOXL2, CCN2, IGFBP2, CD248, MYO1C, ZNF853, PAX7, SERPINB7, KDM4D,
CARM1, SYS1-DBNDD2, DRC10, BOC, P4HA3, MDFI, RHOD, IGF2, DAGLA, CEP55, NCAM2, SORBS3, SLC16A9, EHD3, RAI14, EPB41L1, SOST, CHN1, COL4A6, LUM, GPC6, MAGED4B, MGAT4B, COL13A1, COL4A2,
ITGA8, IKBIP, SORT1, NEK6, SBK2, FJX1, CCL26, AJUBA, NPY4R2, TMEM187, LZTS1, STX1A, TTC29, CKAP4, TWIST1, LMF2, PPP1R14B, ASAP2, PLEKHG1, KRT81, CLUHP10, PCOLCE2, TEX26, CD70, POFUT2,
CTIF, FILIP1L, ADAM33, RCN1P2, GRIK3, CMTM1, WFIKKN2, UBTD2, RPL7AP28, SERPINA5, PCDHGB4, HAPLN4, NUS1P1, DLK1, NPY4R, SIX4, ARL14EPL, TRIM32, ANKRD1, SLC4A3, ARL9, NANOS3, GAS2L1, SLC27A4, CCKAR,
ST8SIA2, CHST10, ISY1-RAB43, TSPAN9, DUSP8P2, CDH11, PLPPR3, ZNF697, HMGA1P1, RAB34, CTAGE11P, PDCL3P5, SCN2A, GYG2, DOCK1, ASPHD1, RARB, GAP43, FAM43B, PTCHD4, PCDHB5, IL6STP1, EXT1, SPRY4, COL11A1,
GFRA1, LTBP2, IL17RD, RGMB, ADAMTS15, CCDC106, LIFR, HES4, SNED1, OGDHL, ACAP3, FZD8, PLPPR5, FHL2, DIPK1C, NUDT4B, HEG1, CDKN1A, TSSK5P, KRT17, IFNE, NEFM, GLIS2, LRRC15, NGFR,
RHOBTB2, PRR16, PRSS23, TFAP2A, EGLN1P1, CDO1, AMIGO2, MXRA5Y, CNTNAP3P2, CEP170B, HTR1B, KCNS3, CRMP1, FRAS1, TOB2P1, SAMD11, GALNTL6, SEPTIN5, TNFAIP1, RAB35, LZTR1, PI4K2A, VANGL2, PROB1, ZNF48,
ATP6V1B1, IFT140, GPX8, CSPG4P13, NDN, ITGA3, TRIM46, FADS2, CLTCL1, F2RL2, CCDC140, RTL3, DRC11, PLXNA1, ASB1, DNMBP, HRAS, SLC22A23, S100A13, DACT2, ECM1, IGFBP7, DKK3, GGT7, BNC2,
HDX, PRICKLE1, IFITM10, ZMYND19, MTSS2, BMP2, GRIA3, SHISA4, CSDC2, VAT1L, PCSK1N, CCDC102A, TCEAL7, ITGB5, CCDC87, REP15, YY2, TM4SF1, COPZ2, ZNF214, ADAMTS10, ADAM9, IGFBP6, ELK1, ZNF618,
LURAP1L, PAX6, STK25P1, TLL1, RPSAP14, CXCL12, PLA2G4A, IRX3, ZNF324B, FAM86HP, LMNA, OR7E14P, SH3BP5L, FBLIM1, IGFL1P1, ZNF282, GGN, SLC1A1, NR2F6, EDN1, SLC26A7, BRSK1, KIAA1217, RGS4, PIK3R2,
OLFML2B, ALDH1A3, BACE1, SPP1, CCDC89, SEC14L1P1, ZNF449, TUSC3, CLIP3, PSRC1, RPL23AP81, NPM3, RTL5, NECTIN2, TBC1D16, STK32B, TIMP4, ADAMTS3, ABCC6P2, CIMAP1C, DMRTA2, CRACR2B, NRK, SMARCA1, HGH1,
BFSP1, CRAT, CDSN, SHBG, HSPB6, OPCML, ADGRL4, PCDHGA3, THY1, NID1, DZIP1L, EVA1C, B3GALT6, SKI, PLAC8L1, LMCD1, GPR156, ASTN1, PURG, VPS37D, DYNC2I2, C1QTNF9B, CACNA2D1, MAMDC2, PHC2,
RPSAP70, PLSCR4, MEDAG, HSPA12A, PCDHGA11, ZNF239, SIX5, DLL3, DRC1, NTN1, FOXC2, ROBO1, STK36, CRACD, ESM1, MAPK7, GFPT2, SEZ6L2, RAB9B, DDR1, CLDN6, KANK4, KCTD16, DUX4L51, AJAP1,
CALCR, SLC39A13, ETV5, FNDC4, AXIN2, PRAF2, NME5, TMEM151A, SEMA3F, PANX1, PEAR1, FSIP1, PCOLCE, RETSAT, H2AX, AQP5, FAM201B, CRIP2, BCAR1, EN1, SENP3, RAET1G, EVA1A, TGFBI, EMILIN1,
EDNRA, TMX2P1, SNX7, ADCY8, IL13RA2, ACER2, CHST7, SLC45A1, DNAAF19, CBARP, PTDSS2, RTL9, YAP1P1, TBC1D9, TMEM200A, ISLR, CLSTN3, TAF7L, MLC1, LYPD6B, PRICKLE2, ABTB2, PDE1C, DKK1, ABCB11,
KLHL13, PNMA1, SFXN3, NPAS3, LYPD1, LDOC1, BMP1, FSCN2, UNC5D, EFHD1, ZNF416, PRRX2, SPESP1, ZNF629, ERVFRD-3, ZBTB45P2, CST2, S1PR3, SPEF1, SPOCD1, MLLT1, WNT9A, ANKRD63, ARHGEF33, FSTL1,
SMCO2, NALF1, TUB, FZD2, ANLN, IFT70B, PLAU, FDX1P1, CAMK2N2, CEL, PTGFRN, CCDC8, PLXNB2, BGN, LRRN1, OCRL, PRTG, CDH6, ACTN1, ZNF454, INSYN2A, CNTNAP3P5, MRGPRF, SMPD1, HSPB8,
MAP6D1, PRRG1, SORCS2, ARVCF, GRHL3, LRRC66, SCARA3, TLN2, LRP1, CLDN1, ZIC3, TMEM47, ZNF300, TENM3, NTSR1, SORCS3, SOX3, JAG1, IFNWP19, BUD13P1, FAM187A, MRC2, CNN3, SLC25A10, AZIN2,
ID3, CCNB3, MMP14, CCDC71, MIMS3P, SPRED1, ERFE, SLC35A2, PPIC, CHST1, TNFRSF19, FNDC1, WNT5A, CDC42EP4, SLC35E1P1, EPHA2, ZPLD1, IGSF3, PKNOX2, VASN, ELFN2, MUC1, RTKN, TUBB2BP1, MAPK8IP1,
SPATC1L, NRG1, GPR173, SLC44A5, ENTREP2, FLNC, CSPG4P5, IGF2BP3, PRSS35, G6PD, GRPR, ITGB4, ABCB4, PCDHB14, ZCCHC18, SLC25A15, FSD1, LHB, MRAP2, PPM1E, LEMD1, FOXO6, DNASE1L2, PTPRK, MLF2,
LRRC73, CLEC19A, PDE3A, DRD4, TTYH3, NES, ZSWIM4, SLC38A12, SIX2, RIPK4, TTC3P1, NCEH1, ADAMTS14, NKX2-1, TMEM200C, BHLHE41, LTBP1, COL5A2, TXNDC5, GNG12, PCDH18, ATOSB, KHDRBS3, NOP9, NKX3-2,
KRT75, RIPPLY1, TRHDE, LRP5, PHETA1, OCA2, CYGB, CNIH3, ZBTB47, CDK14, FAM133A, TANC1, PACSIN3, SLC4A2, TMX2-CTNND1, STEAP1B, PLD2, PXDN, SHISAL1, FAAP100, EBF4, NFATC4, ITGBL1, NTF4, PODXL2,
SUSD5, STAC, IDUA, PDGFRB, FAM53A, ZNF668, MYH15, KCND1, OR2C3, BBOX1, DKKL1, CEP131, PTPRG, DUX4L26, NCOA3, WASF3, BMERB1, TMEM158, RBFOX2, TRAM2, IFT70A, ZBTB42, PCDHB12, HHAT, CHST15,
LOX, STEAP3, NEXN, KRT18, CTTNBP2NL, NECAB3, AGPAT4, DUSP15, HOXB4, CHRNA9, CFAP53, VEPH1, PCSK9, PLCG1, FLNA, SPATA9, GLT8D2, FBXL19, MATN3, CYS1, AMOTL2, CHAC1, NAT14, LRFN5, HS2ST1,
NCAN, SPOCK1, ANKRD53, HAPLN1, PLAT, APBB1, NGF, BDNF, TCAF1P1, POSTN, KIF26B, DOK4, SRPX2, ADCY6, BACE2, P3H3, KLHDC8B, CYP24A1, CALU, CCNJL, CRYGN, CD276, NACAD, KLHL25, CADM3,
GPAA1P1, CLSTN2, NFIX, CCDC190, MEIOB, SCRIB, EVC2, CHST2, MC1R, EFS, MGARP, SLC2A10, EDN2, AVEN, PLS3, OTOGL, CLCF1, MDK, SLC6A8, AMOTL1, ANKRD50, SCAND3, CLEC18C, CUL7, TRAF4,
EFNA4, IER3, ZNF658B, TMEM150A, PHLDA3, CARD10, GPRASP2, SOX1, ADAMTS16, LMNB2, SMO, RBMXP4, ADAMTS7, CD151, GJB2, B9D1, LRRC24, SLC6A15, FOXG1, FOXL1, RPS6KA2, ESPNL, KCNJ8, SMAD6, ZNF469,
MAP1A, CFAP46, PHC1P1, KAZALD1, DBNDD1, URAHP, LAYN, SH3RF2, HTRA3, ZSCAN12P1, CACNG4, WLS, GRID1, MEIS3, NAGS, GPSM1, CYTH3, TMEM63B, CITED4, KLHL22, GNG11, ACOX2, DUSP8P1, HOXD4, PLXNA4,
TRIO, LIMS4, ITGAV, CNIH2, S100A16, MRPL40P1, RAB31, CEMIP, PTENP1, GPR176, CILP2, PCDH7, ZFP28, FBLL1, TNFRSF10B, DYRK1B, TH, CREB3L1, CBS, KIF20A, CENPA, GPC4, NT5E, MFGE8, SNAPC2,
TMEM86A, MAMLD1, SDC2, IL17D, RND3, SERPINA3, MCHR1, CALB2, ITGB1P1, SAMD14, ZNF132, CABP7, FBLN5, SRPX, ARFGAP1, CPZ, C1GALT1C1L, HIC1, CHST14, ZNF703, MAGEA12, BAG3, TGFB2, POU3F2, ZNF560,
SRGAP2D, MTHFD1L, RAB7B, SPSB4, ZNRF2P1, SMIM13, F2RL1, SNPH, FZD9, SHROOM3, COL3A1, TRPC4, ZNF285BP, GARIN5B, LIF, GTF2H4, FRMD6, PFN1P6, RAB32, GATA6, HDAC11, LYNX1, PLCD1, FEZF1, GDPD2,
SEC61A1, ADAMTS2, GABRQ, EYA4, PLEKHG4B, DCAF12L1, PRUNE2, MAGED4, GPR135, CCDC74B, GPRC5B, UPK2, TCIM, MARCKSL1, RHBDF1, MAST2, SYDE1, SPHK1, CDC20, TAX1BP3, TMEM255A, HCN2, TNFRSF12A, APBA2, KDELR3,
TUBB2B, ZBTB22, FAM3C2P, CRLF1, NEFL, TMED7-TICAM2, INPP5A, CACNG7, LRP1B, BBS10, CDH4, FAM20C, SPRED2, MFAP4, FAT1, VSTM2L, SPEG, ITGA2, CLIP2, BEGAIN, EPHB3, ITGA5, ANTXR1, TIMP2, GUCA1A,
ZCCHC24, AGRN, SLC26A10P, DRP2, PWWP3B, CGB7, DOK5, NYAP1, KRT8P18, HS6ST2, MSX2, NRBP2, MTMR11, EML1, MSMP, DLG4, ADAMTS12, FZR1, SCAF1, GALNT18, ADRA2C, LAMA5, CPNE4, RHBDL1, EPS8L2,
MSC, CACNA1H, HRCT1, VAX2, DHCR7, CHPF, GGT8P, KLF16, MXRA5, HOXA2, PDPN, PRR5L, DCHS1, CATSPERT, FOXD4L4, COL18A1, MEX3D, PYGB, ALDH1L2, SYT8, ARHGEF37, PCDHA3, CLCA2, HYAL2, SEMA3C,
BAMBI, ADRA1B, MLPH, PCDHGB2, GPR45, TMEM132D, TPBG, PLEK2, DPCD, PHETA2, MICALL2, GUCY1A2, FBXL21P, GLRB, PLXNA2, MYO1B, LMTK3, DCLK2, ADGRF4, SHB, ARMCX2, MT1L, FDXR, PLK2, SLIT2,
KHSRPP1, MEGF8, BCL9, ALPK2, LRRC20, COL4A5, LRCH2, VN1R83P, ACTBL2, BAIAP2, ZBED8, GCSHP5, KIF7, TRIP6, CAVIN3, PCDHGA4, SLC35C1, BMS1P13, PHKA1, WFS1, PHF13, NUDT10, KRTAP2-3, MID2, FAM171A2,
OSR1, SNRPGP2, POPDC3, SESN2, ADAM19, LGR5, SNX25, FGF2, PC, PEX10, CDKL2, KCNH1, CTNNBIP1, GASK1B, FAM228A, ALX1, PLA2R1, HMGA2, SLC22A17, CCDC110, RTL1, ELOVL2, FNDC10, KLHL4, EPS8,
SDK1, GIPC1, GXYLT2, TTC36, NR2E1, EID2, PIP5K1C, CTBP2P8, AFP, KRT87P, GNA14, FAM89B, DAG1, GPX1P1, PTPRR, SNCG, GFAP, HPD, OR7E7P, SEMA5B, RAI1, SMURF2P1, SLC2A4RG, LPAR1, PSKH1,
ITGB1, NKX6-1, SCX, MAGEC3, PFN2, MOGS, TLCD3A, KMT5AP1, COL10A1, FBN1, DNER, DKK2, UBE2SP1, FAM13C, ZNF608, B4GALT7, NECTIN1, ZNRF2P2, GREB1L, FAP, CNR1, SSR4P1, TAFA5, CALY, CNRIP1,
TRIM62, CA10, GJC2, VCAM1, ACTRT3, CDKN2A, FAM218A, GALNT17, ZNF653, RASSF9, SFRP1, AKT1S1, SYT1, SEPTIN10, NRG2, TPST1, SNX18P13, ARHGAP42, KRT7, RASSF8, GLIPR1, HMGXB3, SV2A, PHYHIP, GRIK5,
ISCA1P1, MTX1LP, PHLDA2, PEA15, NAP1L5, BCAR3, PCDH10, AMTN, DUSP4, PEG10, IGFL3, ITGA7, ARHGEF40, CBX8, CALD1, TBX18, SCUBE3, AEN, FLG, NBL1, EGF, RNF39, CCDC178, TMEFF1, SNX25P1,
CSPG4P11, CCNA1, CTBP2P7, CDH24, NLGN4X, ADGRL2, NHSL3, CPA4, YAP1, FGFRL1, FSTL3, PCDH19, KRT80, GOLGA2P10, CENPB, CNTN3, PCDHGA7, PALM3, FGF20, STK38L, ODAD2, FBLN1, PDGFD, LRFN3, ARHGEF17,
MMP2, PARVA, ENDOD1, RAB11FIP3, IFNA1, ARMC12, CIC, SERPINH1P1, TRIM3, NIBAN2, SMTN, NAP1L3, PLOD1, TRL-AAG2-3, OTOS, ZNF106, COL6A2, CTHRC1, KCTD5, ZNF436, MAPK15, MINAR1, ATP10D, PNMA6A, RASA3,
HMGA1P3, NTN3, RAG1, EPHB2, PRDM16, SIRT4, UNC13A, MMP24, ALK, TPM1, GPR3, CYP1B1, LRP11, ACSS3, TNFSF4, LOXL3, CAVIN1, ULBP2, CDK20, PABPC4L, HMCN1, GAS6, SPATA2L, DIP2C, ZDHHC1,
BMP6, CST1, NNMT, RRAS2, NOMO1, GJA1, PLEKHG4, FBXO10, CACNG6, SNX12, MLLT11, PCDHA11, ZNF768, PPM1AP1, RNF25, MAPK12, IGFBP1, FGF16, PABPC5, ACTG2, ZNF205, UCHL1, PLEKHG5, TRAM1L1, RGS20,
ALKAL2, TMEM54, PI15, HOXB5, LRRN4, PCDHGA12, TTLL11, NKX2-4, B4GAT1, PRSS12, KCNIP3, OSCP1, TDRP, PRPS1P2, FRMD5, SCN4B, TMEM198, DCSTAMP, MACROH2A2, DIRAS3, ERF, TMEM190, ZNF358, PCNPP3, HSFX1,
WNT7B, IRX2, TMEM35A, TMEFF2, PLTP, FOSL1, EXTL1, KCNG1, APP, MAGEL2, VCAN, ZNF177, ERRFI1, XPOTP1, RASL10B, RAMP1, PALLD, SLC52A2, PPP1R3C, OBSL1, RHOB, PCDHGC3, SLC22A3, SULF2, UBE2SP2,
SLC44A3, OLFM2, RANBP3L, ZNF804A, GGTA2P, PALM, PXDC1, CCDC71L, CDKN2B, MFAP2, CLDN2, COL5A1, TBC1D19, CDC42BPB, DNAL4, RPE65, CEND1, SSPN, DCBLD1, ZNF287, CPLANE2, ATOH8, ITPRIP, DOLPP1, LCA5,
RAB11FIP5, TMEM59L, NCKAP5, CDH13, ZNF185, PPIAP3, ITGA11, SNAI2, DNAH5, THBS1, CDK15, RLBP1, GDF5, SFRP2, FGD1, DOHH, GABRB1, GNRHR2P1, KIRREL2, CITED1, ZIC4, ITGB3, DHX40P1, ECEL1P2, SPRY2,
ZMAT3, FIGNL2, ENTPD7, ADAMTS6, MPP3, ADAMTS13, ZNF488, ADGRL3, ZNF446, CHRDL1, MDGA1, WNT5B, PDGFC, TMCC2, THSD4, MESTP1, FBXL7, BOK, PLPPR2, PDP1, SMIM10L2B, MICAL2, PEX12, CAV1, PCDHGA9,
HNRNPCP7, GSTT2, JAM3, SPSB1, HSD17B1P1, IER5L, SSC4D, TIGD7, HS3ST3A1, FERMT2, ALX3, ZNF699, CCDC74A, ADAM23, SAC3D1, H2BP2, H3-7, ZNF579, PIAS3, BMP4, KIAA1755, COX6A1P2, ARHGEF25, MSTN, IGDCC4,
FAM114A1, EDA2R, PEDS1-UBE2V1, PHF21B, PTN, PDLIM7, PCDHB10, NCS1, SYNM, ZBTB45, TGFB3, STC2, HTR7, CPNE7, IRX1, C1QL1, SERTAD4, POU3F4, ARHGAP36, XXYLT1, NT5DC2, KCNF1, SSC5D, NXN, NKAIN3,
OPN5, KDR, RASGRF2, SRF, OTX1, MAB21L1, MTCL1, NF1P8, ANXA2, MXRA7, STON1, DNAI3, COL8A2, ETV1, TIMP3, DNAAF3, ZNF625-ZNF20, HSPD1P11, BOP1, JCAD, ARAP3, ACTA2, STK32A, FOXD1, MAB21L2,
NPW, TMEM132B, EFNB1, PAX3, ZIC1, EXT2, LAMA4, SERTM1, RHOBTB1, CAV2, GLI3, DCAF12L2, ZIC2, TSPAN5, TMEM98, ENTPD3, B3GLCT, CASTOR1, PCSK4, SLC9A5, GEM, MMP11, FST, GDF6, SPARC,
PLEKHA4, ARHGEF28, PLOD2, SCARF2, NPR2, GRIP1, BASP1, TEAD3, CCN1, GIP, CSPG4P10, PDZRN3, USP35, CCIN, INHA, COL22A1, BMS1P15, TAGLN, TLCD1, NPTX2, IGFBP3, IRX5, RHOQP1, TP53I3, RTL8B,
EGFLAM, CDC42EP5, OLFML2A, ZNF777, LRP3, DAPK3, NACC2, PCYT2, MYOF, EEF2, RRAS, COL24A1, METRN, UNC119B, PLPP7, PROS1, SLC35F3, CMKLR2, LAMA2, ATP13A2, SDSL, NR2F1, SPMAP2L, TM6SF2, TEK,
CHODL, PCDHGB6, FOXL2, DOLK, EFNA2, TMEM132A, NR2F2, TLE1P1, NPPB, TMEM184B, GSTT2B, MMP15, EGFR, NRCAM, KCNA1, PAMR1, BAHCC1, CCN4, ZSCAN1, JPH2, MXD4, FHOD3, SACS, SCRN1, AEBP1,
WWTR1, TMEM201, LDLRAD3, PITX3, FBLN2, B4GALNT1, GOLM1, ARSJ, ANAPC2, LLGL1, RHOC, TMEM63C, PTPRS, HNRNPLP1, OTUB2, NPY2R, SOX2, SERPINE1, CGB5, CFAP77, SORBS2, STMN3, CPXM1, HHIPL1, USP5,
ANO4, HIRA, LOC102723475, ADRA1D, NFKBIL1, DVL1, CAP2, THBS3, PTPRQ, PPP2R5B, RCN3, SERINC2, ZFP69B, TAF6L, KLHDC8A, PADI1, NDP, PRKG1, IGFBPL1, CPA6, KIF4A, ABL1, LRRC46, ETV4, TXNRD3,
SH3BP4, GPR161, HS3ST5, KBTBD11-OT1, DPY19L1, SLC10A4, SPRED3, PYCR1, PSD2, MYLK2, SLC2A1, RIN1, KIAA1549L, COL1A1, RTL6, TNC, FGF1, SLC33A2, UBE2FP3, TMEM100, PTPN21, SYTL5, ZFYVE9, WIZ, SHC1,
MEGF10, ELOVL4, CPEB2, PLPPR4, ADAM21, CCDC188, MAGED1, HSPG2, EFNB3, FOXC1, VANGL1, SFTA3, PKMP1, ADORA2B, NINL, FIBIN, DZIP1, TTLL1, PARD3, IQCJ-SCHIP1, SLC45A2, UBTD1, NME1-NME2, TMEM240, RNF128,
COL1A2, NLGN1, FAT4, ELFN1, GSDME, FANK1, CTU2, HHIP, RNF182, UNC5B, CYP7B1, EMP1, CHPF2, KRT79, NECTIN3, LRP4, DENND2B, SCN5A, RHOJ, TUBB3, KCNK2, WNK4, CFAP45, CFAP119, IGF2BP1,
PBK, BBS12, DLX2, ZNF112, VIM, PAPPA, SLC2A12, ETV2, MYO1E, ANGPTL2, ARHGAP39, NETO2, PTGFR, AHRR, MEX3B, LRRC4C, CXCL6, HSPA8P4, RGL1, PTK7, PLCB3, TPM4, RFTN1, TMEM26, ROBO3,
PCDHB6, MOCS1, TSHZ3, GDF10, SPATA18, ROR2, HTRA1, TOX2, PCDHA2, STARD13, SHROOM2, LZTS2, CPTP, PIANP, HECTD2, TUBB6, MBLAC1, IRF2BP1, PRRX1, NRSN2, CNOT12, APCDD1L, INSYN2B, GRIN2D, CSPG4,
CLEC18B, GABRA5, COL8A1, MOXD1, GRIK4, SERP2, NACC1, DMPK, VAX1, AKAP12, PCDHGB7, GDF1, AMPH, POU3F3, ATP6V1G2, MEST, EPHA3, BCL2L2-PABPN1, TRPC3, CLEC18A, DDR2, KIF3C, GSX2, ACTG1, PHKA1P1,
ANKRD34A, DSTNP1, GAL3ST3, PLCH2, PKMP4, FN1, PAPOLB, PCDHGB5, PMP22, TBX2, THBS2, NXPH4, COL6A1, GDF15, GRB14, COL26A1, MEIS3P1, PCDHB7, EVI5L, CACHD1, IPO4, KLC2, WDCP, GLI2, ZFHX4,
LIN7A, PKDREJ, TENM4, POTEF, RAB6B, PTGER1, TOM1L2, GLDC, PCDHGB1, ACOT7, TBKBP1, TECTA, CT62, ANKRD52, EXTL2, CDH20, PCGF2, ATN1, TRPV4, PRSS33, CRISPLD1, ATP5MF-PTCD1, FOXF1, FADD, H1-9P,
NTF3, MEIS2, MCAM, NAB2, PCBP4, NLGN2, HOMER3, DLX1, SEC14L2, PTPRM, GPER1, FBXW9, MYLK, EVA1B, IGKV1OR9-2, FKBP7, FAM86JP, F2R, THSD1, TSPAN4, TMEM185B, MYL9, ASAP3, PCDHGC4, HNRNPUL2-BSCL2,
KLHL17, NUDT11, ENC1, IQUB, TRPC1, NOC2LP1, CLIC4, TWIST2, FBXL9P, ADGRB3, OSBPL5, LAMB2, ANXA10, SIX6, TGFB1I1, COL4A1, SLC25A18, PCDHA6, EVC, DPYSL3, FOXO3B, RPSAP52, GRM5, ZNF354C, TFPI2,
RFNG, PTPRN, ZNF512B, PARD3B, DNAJB5, ECSCR, BCL2L2, SUSD1, CDH2, ADORA1, RPS6KA4, PKIA, ABLIM3, FMNL2, THAP10, NEO1, MYOCD, CASKIN2, COL7A1, DMRTA1, LATS2, NUDT4P2, FAM131C, PLXNB3, TFAP2C,
KRT18P28, IFFO2, ZNF423, GMNC, NHERF2, ZNF837, ORMDL3, TMEM121, AP1S1, DUSP5P1, PCDHGA2, TMEM237, CADM4, ARSI, FZD1, ZDHHC9, PSMD4P1, SEPTIN8, ADAMTSL1, HAS3, GPR39, MMP1, ATE1OSP, DUSP14, CFAP184,
MYRF, UNC13B, MRPL9P1, GNB3, FKBP1B, MARCHF4, FOXS1, MAPRE3, HORMAD2, CCDC3, NRG3, AGTR1, VSIG8, SLC12A4, PTPRU, TMEM129, GPC1, COL21A1, SIX1, BRINP1, PLPP4, GALNT2, LRRC59, LGR4, MEIS3P2,
LOXL4, IGKV1OR-2, TRIM6-TRIM34, PLAAT1, PCDHGB3, ABCG4, ECEL1, TMEM178A, MXRA8, LRRC4B, SPRN, PCDHA7, SYNDIG1, IPPK, TBX15, CELSR2, RCAN2, GADD45A, CSAG1, SMCO3, WDR45BP1, SNX19P3, TAS2R10, ERLEC1P1, SYNC,
P4HA2, SVIL, GLIS3, SDF4, ADGRB2, CIB2, C7orf57, IL31RA, ROM1, SULT4A1, ASIC1, INA, PDLIM4, PCDHB8, HOXA4, BCL9L, LYPD6, TRIL, TAGLN3, RFLNA, CAPN2, GLYATL2, CCDC80, KLHL29, SCG2,
TMEM117, TVP23C-CDRT4, MFAP5, RRAD, TTC12, NHS, IBSP, PORCN, PLEC, RCN1, VWA1, P3H2, KISS1, MGAT5B, CDH10, COL12A1, SVIL2P, ARHGAP23, E2F7, ZNF865, ZIC5, STON1-GTF2A1L, LOXL1, CDC34, PPFIA3,
TNFSF9, CFH, INPP5J, TPM2, DNALI1, DGKI, TNFRSF10C, PTHLH, FIBCD1, NDRG4, TMEM221, ADGRA2, ZCCHC12, ID1, ZNF503, FAM171A1, ARSL, LRFN4, TEAD1, ATAD3A, IL11, MFAP3L, GJD3, UFSP1, LRRC17,
FBXO2, ATP4B, PTGES3L-AARSD1, PCDHB3, EPHA5, TUBB2A, SOX21, MID1, KCTD4, SFRP4, HBEGF, ITPKC, RAP1BP1, SH3RF3, DYRK3, MARVELD1, LARP6, C1QL4, PHLDA1, CNTN6, COL16A1, GOLGA2P7, TEAD4, OR10AC1, CTNND2,
CSRNP2, SLC66A1LP, FOXF2, GPR162, KIFC1, PTMS, SHC2, SALL2, NYNRIN, NOTCH3, BCO1, C1orf94, CFAP43, RASSF10, MMP19, SNAI1, WWC2, NHLRC1, RXFP3, FAM27B, NKAPL, SEMA6C, SERPINH1, ARHGAP29, CFI,
CERCAM, FAM27E3, TENT5B, GAS1, SMARCD3, NID2, ZNF784, FASN, H2BW2, SPATA20, NKAIN4, SDC1, ETNK2, MSLN, MMP17, ADAM12, IGFBP5, PTPRF, OXCT2P1, PKDCC, SLC25A22, MAP1LC3A, LGALS3BP, SERPINA12, CHSY3,
ACP2, NDST1, P3H4, IRS1, SLC4A11, RUSC2, CENPVL3, CLCN4, BASP1P1, ZBBX, CSPG5, AADACP1, TSPAN17, FHL3, STRA6, TMEM256-PLSCR3, EFEMP2, POMGNT2, CACFD1, LRRC75B, SYCE1L, LRIG3, DAB2IP, AMOT, CABLES1,
ARHGAP31, CCDC33, PDCD1LG2, RGS8, TRO, FNDC5, ZNF229, B3GNT9, LHX2, LHFPL6, ZNF628, PGAM1P4, YKT6, HKDC1, MN1, TMTC2, TTBK1, ADAT3, HOXB2, FZD7, ZBTB9, ZNF883, ZBTB45P1, POU3F1, ANGPTL4,
TFE3, UBQLN4P1, PTPDC1, KITLG, CAPN5, ST3GAL3, TCP11, VAV2, LGALS1, SULF1, SPTBN2, COL9A2, SLC18A3, FIGN, B4GALT2, STC1, SEC16B, CNN1, EDIL3, NETO1, DLG5, IKBKGP1, TNFRSF10D, SH2D5, OR7E102P,
CHST3, BCHE, INPPL1, FAM131B, ROR1, SLC6A9, HSF2BP, S100A2, ILDR2, PFDN6, KCNIP1, GBX2, CCL2, NEURL4, LAMB1
